PMC10142227-12967 2023 4126 MOESM3 ESM.xlsx-log 2 Up-Gene Id
Homo sapiens, Enrichr library Rummagene signatures

Study: PMC10142227
Set type: gene sets mined from supplementary tables of open-access papers
Resource: https://rummagene.com/

Labelled up (77):
- GDPD1 (glycerophosphodiester phosphodiesterase domain containing 1)
- KLHDC7B (kelch domain containing 7B)
- EID3 (EP300 interacting inhibitor of differentiation 3)
- CXCL2 (C-X-C motif chemokine ligand 2)
- FGF21 (fibroblast growth factor 21)
- KBTBD7 (kelch repeat and BTB domain containing 7)
- MATN4 (matrilin 4)
- SLC7A11 (solute carrier family 7 member 11)
- KIF21B (kinesin family member 21B)
- SINHCAF (SIN3-HDAC complex associated factor)
- CHAC1 (ChaC glutathione specific gamma-glutamylcyclotransferase 1)
- GLTPD2 (glycolipid transfer protein domain containing 2)
- ADM2 (adrenomedullin 2)
- ULBP1 (UL16 binding protein 1)
- CXCL1 (C-X-C motif chemokine ligand 1)
- SCN4A (sodium voltage-gated channel alpha subunit 4)
- CTH (cystathionine gamma-lyase)
- H1-4 (H1.4 linker histone, cluster member)
- C5AR1 (complement C5a receptor 1)
- TSKS (testis specific serine kinase substrate)
- MYT1L (myelin transcription factor 1 like)
- PCK2 (phosphoenolpyruvate carboxykinase 2, mitochondrial)
- FUT1 (fucosyltransferase 1 (H blood group))
- TUBE1 (tubulin epsilon 1)
- SLC6A9 (solute carrier family 6 member 9)
- INHBE (inhibin subunit beta E)
- IL6 (interleukin 6)
- MEIOC (meiosis specific with coiled-coil domain)
- FCGBP (Fc gamma binding protein)
- H2AC25 (H2A clustered histone 25)
- UNC5B (unc-5 netrin receptor B)
- BOLA2 (bolA family member 2)
- NUDT4 (nudix hydrolase 4)
- CATSPER3 (cation channel sperm associated 3)
- SVOPL (SVOP like)
- SMOX (spermine oxidase)
- PIP5KL1 (phosphatidylinositol-4-phosphate 5-kinase like 1)
- CAMTA2 (calmodulin binding transcription activator 2)
- ECM2 (extracellular matrix protein 2)
- PITX3 (paired like homeodomain 3)
- HTRA3 (HtrA serine peptidase 3)
- TMEM45B (transmembrane protein 45B)
- ASNS (asparagine synthetase (glutamine-hydrolyzing))
- H2AC4 (H2A clustered histone 4)
- LMO4 (LIM domain only 4)
- PLAC1 (placenta associated 1)
- SOCS2 (suppressor of cytokine signaling 2)
- H1-0 (H1.0 linker histone)
- CBS (cystathionine beta-synthase)
- TRIB3 (tribbles pseudokinase 3)
- PSPH (phosphoserine phosphatase)
- DHRS2 (dehydrogenase/reductase 2)
- PNPLA1 (patatin like domain 1, omega-hydroxyceramide transacylase)
- ULBP3 (UL16 binding protein 3)
- BOLA2B (bolA family member 2B)
- ULBP2 (UL16 binding protein 2)
- DNAH2 (dynein axonemal heavy chain 2)
- RAD9B (RAD9 checkpoint clamp component B)
- MASP1 (MBL associated serine protease 1)
- AKNA (AT-hook transcription factor)
- ARHGAP9 (Rho GTPase activating protein 9)
- PSAT1 (phosphoserine aminotransferase 1)
- NUPR1 (nuclear protein 1, transcriptional regulator)
- STC2 (stanniocalcin 2)
- OR2B6 (olfactory receptor family 2 subfamily B member 6)
- MIF4GD (MIF4G domain containing)
- CXCL3 (C-X-C motif chemokine ligand 3)
- H2AC8 (H2A clustered histone 8)
- SLC6A14 (solute carrier family 6 member 14)
- ZNF580 (zinc finger protein 580)
- CNN1 (calponin 1)
- EXOC3L4 (exocyst complex component 3 like 4)
- TEX19 (testis expressed 19)
- LIN7B (lin-7 cell polarity scaffold B)
- MAP3K15 (mitogen-activated protein kinase kinase kinase 15)
- H2BC13 (H2B clustered histone 13)
- RGS5 (regulator of G protein signaling 5)
